Transcription factor: ZNF644 (zinc finger protein 644)
Species: Homo sapiens
Database: ChEA3 tissue library, circulatory
Content: genes co-expressed with the factor in samples of this tissue

Co-expressed genes (300):
BDP1, ERBIN, CCDC66, GPBP1, BRD10, ESCO1, DENND4A, CEP162, USP47, XRN1, POLK, SENP6, CENPC, CEP350, TRIP11, FGFR1OP2, ZNF283, AKAP9, PPP1R12A, CCDC186, ZNF638, CEP85L, THUMPD1, DNAJB14, ATRX,
MORC3, ZNF141, CCNT2, VCPIP1, PAPOLG, ZNF675, CNTLN, NPAT, RBAK, SOS2, MTO1, SMC5, RB1CC1, KIF27, PCF11, RSBN1, ZFYVE16, RALGAPA1, GOLGB1, ARID2, ELF2, ZNF451, AK9, ZNF136, BOD1L1,
USP16, FAM76B, CEP135, RBM39, THOC2, ARID4B, ATAD2B, RIF1, PPP4R3B, BCLAF1, RBM41, TUT4, UBE3A, XIAP, MED13, CEP295, USP15, GPATCH2L, ZNF615, RRN3P1, SNX13, CWF19L2, ANGEL2, ZNF791, CREBRF,
ZNF33A, CHD1, ZBTB10, CAPN7, ALG11, CEP112, ANKRD36, ITSN2, ZFP14, ZNF254, PHF20L1, ZNF518A, ZBTB11, AFTPH, KTN1, CLK4, ABCA5, WAPL, RPS6KB1, ZNF347, ZNF292, ZNF765, BNIP2, CTDSPL2, MIER1,
ANKRD26, ARID4A, PGGT1B, CCDC7, JMJD1C, ZNF654, SCAPER, ERCC6L2, RSF1, ZNF225, EPC2, PCM1, SREK1, PEX1, TOGARAM1, ZNF776, LCOR, INO80D, CREB1, USP33, ANKRD12, SCLT1, PTPN4, HELZ, JMY,
ZNF24, CRLF3, CRBN, RORA, ZNF148, STX17, CYP20A1, EPC1, SETD2, TASOR, KRIT1, ZNF800, N4BP2, ATL2, ANKRD36C, GPALPP1, ZNF546, SOD2, SETX, GOLGA4, U2SURP, NEMF, GABPB2, CYLD, ANKRD36B,
SGK3, TTC14, RLF, UBR2, ZC3H11A, MLH3, RAPGEF6, SAMD8, FAM135A, BAZ2B, ZNF555, PHF3, ZNF708, ZNF611, APPL1, ZFP30, SETDB2, PHIP, TYW5, FBXL3, SHPRH, DENND1B, VPS36, CEP290, AHI1,
USP37, TBC1D12, WHAMMP3, FEM1B, ODF2L, CASP8AP2, ZNF160, TVP23C, OXR1, CCNH, ASH1L, SCAF11, BRAF, DCUN1D1, PARGP1, ZZZ3, ZDHHC17, DYRK1A, BPTF, IRAK1BP1, USF3, TAOK1, ZNF570, ZBTB1, LYST,
ZNF548, KANSL1L, ZNF43, ZNF808, AGO3, REST, CSPP1, ZNF626, ZNF197, SHOC2, TRIM33, THAP5, ZNF440, CHD9, FMR1, RANBP2, FER, GCC2, KRABD5, BBX, RSBN1L, SLK, BCLAF3, SPOPL, VPS13C,
KIAA1586, USP45, C21orf91, MPHOSPH9, CCDC144BP, ZNF519, UBXN2A, ZMYM2, PTGR2, SLC60A2, RICTOR, PTBP2, PIBF1, ZNF506, VPS13A, CEP97, ZNF407, RBM27, FRA10AC1, DENND6A, ZBTB44, BRWD3, RNF13, NSD3, TMEM161B,
SOCS4, ZNF417, SECISBP2, MIER3, TRAPPC6B, ZNF383, MIA2, SLFN12L, PTAR1, PWWP2A, ZBTB43, ZNF850, CCSER2, WDR89, CUL5, ZNF37BP, ERO1B, MIA3, CRYBG3, FBXL4, CNOT4, KIN, TRNT1, SLC35A3, ROCK1,
TMF1, RASEF, KMT2E, ERCC4, OR7D2, ARFGEF1, KAT2B, PDS5B, RCSD1, ZNF224, BRWD1, SMAD4, ABHD13, NAA16, TRIM52, PPP4R2, STXBP3, CASD1, ZC3H6, TBC1D32, ZNF441, PUS7L, PPIP5K2, TMEM67, SPEF2
